# apoptotic nuclear changes (GO:0030262)

Organism: Drosophila melanogaster
Source: FlyEnrichr library GO Biological Process 2018
Set type: genes annotated to a Gene Ontology biological process

Genes (10):
- Dcr-1 (Dicer-1)
- Dcr-2 (Dicer-2)
- DNaseII (Deoxyribonuclease II)
- Drep4 (DNA fragmentation factor-related protein 4)
- EndoG (Endonuclease G)
- Fen1 (Flap endonuclease 1)
- Tengl1 (Testis EndoG-Like 1)
- Tengl2 (Testis EndoG-Like 2)
- Tengl3 (Testis EndoG-Like 3)
- Tengl4 (Testis EndoG-Like 4)
